microRNA set: TUBB2B
Species: Homo sapiens
Database: miEAA, NPInter mature

microRNAs (18):
- hsa-miR-591
- hsa-miR-548j-5p
- hsa-miR-29b-2-5p
- hsa-miR-196a-3p
- hsa-miR-29c-3p
- hsa-miR-29a-3p
- hsa-miR-548h-5p
- hsa-miR-615-3p
- hsa-miR-548d-3p
- hsa-miR-103a-2-5p
- hsa-miR-877-3p
- hsa-miR-548c-3p
- hsa-miR-4315
- hsa-miR-548b-3p
- hsa-miR-186-3p
- hsa-miR-548w
- hsa-miR-411-3p
- hsa-miR-1228-3p
